# large intestine smooth muscle

Organism: Mus musculus
Source: Alliance of Genome Resources curated wild-type expression
Aspect: anatomical structure

Genes expressed here (1):
- Ntf3 (neurotrophin 3): (TS28, knock-in reporter) PMID:20387078

Further genes annotated to more specific terms (2):
- Acta2 (actin alpha 2, smooth muscle, aorta)
- Carmn (cardiac mesoderm enhancer-associated non-coding RNA)

Identifier: EMAPA:35469
Parent terms: is a intestine smooth muscle; part of large intestine wall
Child terms with annotated genes: large intestine smooth muscle circular layer (2); large intestine smooth muscle longitudinal layer (2)
